Organism: Homo sapiens
Source: Alliance of Genome Resources disease annotations
Evidence codes: IAGP association of genotype and phenotype; IEA electronic annotation; IEP expression pattern

Associated genes (3):
- MVK (mevalonate kinase): implicated, IAGP | implicated via orthology, IEA based on ERG12 (Sce)
- CRP (C-reactive protein): marker, IEP PMID:7780142
- TNF (tumor necrosis factor): marker, IEP PMID:7780142

Disease: mevalonic aciduria
A peroxisomal disease that is characterized by cortical atrophy, microcephaly, dysmorphic facies, muscular hypotonia and intellectual disability and has material basis in mutation in the MVK gene that results in deficiency of mevalonate kinase and impaired cholesterol. biosynthesis.
Identifier: DOID:0050452
Synonyms: DEFICIENCY OF MEVALONATE KINASE; HIDS; MEVA; mevalonate kinase deficiencies; mevalonate kinase deficiency; mevalonicaciduria
Parent terms: is a Hypergammaglobulinemia; is a Metabolic Brain Diseases, Inborn; is a Hereditary Autoinflammatory Diseases; is a peroxisomal disease
